Organism: Mus musculus
Source: Alliance of Genome Resources disease annotations
Evidence codes: IEA electronic annotation

Associated genes (2):
- Icam1 (intercellular adhesion molecule 1): implicated via orthology, IEA based on Icam1 (Rno)
- Trem1 (triggering receptor expressed on myeloid cells 1): implicated via orthology, IEA based on Trem1 (Rno)

Disease: mesenteric vascular occlusion
Obstruction of the flow in the SPLANCHNIC CIRCULATION by ATHEROSCLEROSIS; EMBOLISM; THROMBOSIS; STENOSIS; TRAUMA; and compression or intrinsic pressure from adjacent tumors. Rare causes are drugs, intestinal parasites, and vascular immunoinflammatory diseases such as PERIARTERITIS NODOSA and THROMBOANGIITIS OBLITERANS. (From Juergens et al., Peripheral Vascular Diseases, 5th ed, pp295-6)
Identifier: DOID:13252
Synonyms: mesenteric vascular occlusions
Parent terms: is a peripheral vascular disease; is a intestinal disease; is a Peritoneal Diseases; is a Arterial Occlusive Diseases
